Organism: Mus musculus
Source: Gene Ontology annotations
Aspect: biological process
Evidence codes: IBA biological aspect of ancestor; IEA electronic annotation; IMP mutant phenotype; ISO sequence orthology; ISS sequence or structural similarity

Genes annotated directly (7):
- Brca2 (breast cancer 2, early onset): involved in, ISS; IEA; ISO
- Dmc1: involved in, IBA
- Rad51: involved in, IBA; ISO
- Rad52 (RAD52 homolog, DNA repair protein): involved in, IEA
- Spidr (scaffolding protein involved in DNA repair): involved in, IEA; ISO
- Swsap1 (SWIM type zinc finger 7 associated protein 1): involved in, IMP PMID:30305635; IMP PMID:34253720; ISO
- Zswim7 (zinc finger SWIM-type containing 7): involved in, IMP PMID:30305635; IMP PMID:34253720; IEA; ISO

Further genes annotated to more specific terms (2):
Rad51c, Mcmdc2

GO term: DNA recombinase assembly
The aggregation, arrangement and bonding together of strand exchange proteins (recombinases) into higher order oligomers on single-stranded DNA.
Identifier: GO:0000730
Synonyms: Rad51 nucleoprotein filament formation
Parent terms: is a protein-DNA complex assembly; is a DNA repair complex assembly; part of double-strand break repair via synthesis-dependent strand annealing
Child terms with annotated genes: meiotic DNA recombinase assembly (2)
